Set: TG(20:4(8Z,11Z,14Z,17Z)/16:0/22:5(7Z,10Z,13Z,16Z,19Z))
Species: Homo sapiens
Database: Harmonizome dataset HMDB Metabolites of Enzymes
Link: http://www.hmdb.ca/metabolites/HMDB55548
Set type: metabolite
Association: protein-metabolite associations by manual literature curation
Measurement: association by literature curation

Genes (34):
PNPLA3 CPT1B PNPLA4 PNLIPRP1 PLB1 CPT1A CPT2 APOA4 MGLL APOE MOGAT1 CEL LIPA APOB APOA5 MOGAT3 DGAT1 PNLIP LIPE LIPC CETP LPL MTTP LIPG PNLIPRP2
APOC3 P4HB SLC27A1 MOGAT2 LIPF CD36 CES1 APOA1 DGAT2
